Disease: Alzheimer's disease 17
Species: Mus musculus
Database: Alliance of Genome Resources disease annotations
Description: An Alzheimer's disease that is characterized by an associated with mutations in the gene TREM2.
Identifier: DOID:0110049
Synonyms: AD17; Alzheimer disease 17; Alzheimer disease 17, late onset
Parent terms: is a monogenic disease; is a Alzheimer's disease
Evidence codes: IEA electronic annotation

Associated genes (1):
- Trem2 (triggering receptor expressed on myeloid cells 2): implicated via orthology, IEA based on TREM2 (Hsa)
